Organism: Homo sapiens
Source: Harmonizome dataset GO Biological Process Annotations 2025
Set type: biological process
Association: gene-biological process associations from curated gene annotations
Measurement: association by literature curation

Genes (15):
ADIPOR1 CORO1C DAB2IP DUSP10 EPPK1 EVL IL4 MARVELD3 MCC PFN2 PTEN PTPN23 PTPRG PTPRR TACSTD2

Set: negative regulation of epithelial cell migration
Any process that stops, prevents, or reduces the frequency, rate or extent of epithelial cell migration. (Gene Ontology, GO_0010633)
Link: http://amigo.geneontology.org/amigo/term/GO:0010633
